# platelet-derived growth factor receptor-beta signaling pathway

Organism: Bos taurus
Source: Gene Ontology annotations
Aspect: biological process
Evidence codes: IBA biological aspect of ancestor; IEA electronic annotation

The series of molecular signals initiated by the binding of a ligand to a beta-type platelet-derived growth factor receptor (PDGFbeta) on the surface of a signal-receiving cell, and ending with the regulation of a downstream cellular process, e.g. transcription.

Genes annotated directly (4):
- LOX (lysyl oxidase): involved in, IBA
- PTPN1 (protein tyrosine phosphatase non-receptor type 1): involved in, IEA
- PDGFRB (platelet derived growth factor receptor beta): involved in, IEA
- ABL1 (ABL proto-oncogene 1, non-receptor tyrosine kinase): involved in, IEA

Further genes annotated to more specific terms (1):
- PDGFA (platelet derived growth factor subunit A)

Identifier: GO:0035791
Synonyms: betaPDGF receptor signaling pathway; PDGF receptor-beta signaling pathway; PDGFR-beta signaling pathway; platelet-derived growth factor receptor-beta signalling pathway
Parent terms: is a platelet-derived growth factor receptor signaling pathway
Child terms with annotated genes: regulation of metanephric mesenchymal cell migration by platelet-derived growth factor receptor-beta signaling pathway (2)
